# ANKRD18A

Organism: Homo sapiens
Source: miEAA, miRTarBase mature

microRNAs (26):
hsa-miR-1199-5p, hsa-miR-25-3p, hsa-miR-3156-3p, hsa-miR-3160-3p, hsa-miR-3921, hsa-miR-4301, hsa-miR-4303, hsa-miR-4487, hsa-miR-4653-5p, hsa-miR-4714-5p, hsa-miR-4768-5p, hsa-miR-5001-3p, hsa-miR-532-3p, hsa-miR-558, hsa-miR-6728-3p, hsa-miR-6751-3p, hsa-miR-6777-3p, hsa-miR-6778-3p, hsa-miR-6791-3p, hsa-miR-6817-3p, hsa-miR-6829-3p, hsa-miR-6833-3p, hsa-miR-6836-3p, hsa-miR-6873-3p, hsa-miR-7110-3p,
hsa-miR-942-5p
